GO0009743 response to carbohydrate stimulus
Rattus norvegicus, miEAA, miRWalk GO mature

microRNAs (1):
- rno-miR-132-3p
